Curated Gene Ontology annotations of one organism
Evidence codes: ISS sequence or structural similarity

host cell cytoplasm (cellular component, GO:0030430)
- P27956 (Genome polyprotein): located in, ISS

host cell endoplasmic reticulum membrane (cellular component, GO:0044167)
- P27956: located in, ISS

host cell lipid droplet (cellular component, GO:0044186)
- P27956: located in, ISS

host cell mitochondrial membrane (cellular component, GO:0044191)
- P27956: located in, ISS

host cell nucleus (cellular component, GO:0042025)
- P27956: located in, ISS

Organism: Hepatitis C virus HCT18
